microRNA set: specification of loop of Henle identity (GO:0072086)
Species: Mus musculus
Database: miEAA, GO Annotations indirect mature

microRNAs (6):
mmu-miR-448-3p, mmu-miR-124-3p, mmu-miR-669i, mmu-miR-669j, mmu-miR-871-5p, mmu-miR-219a-5p
